# positive regulation of cell migration

Organism: Dictyostelium discoideum
Source: Gene Ontology annotations
Aspect: biological process
Evidence codes: IMP mutant phenotype; ISS sequence or structural similarity

Any process that activates or increases the frequency, rate or extent of cell migration.

Genes annotated directly (2):
- DDB_G0268624 (UPF0405 family protein): involved in, ISS
- rapC (Ras GTPase): acts upstream of or within, IMP PMID:29614268 | involved in, IMP PMID:34413965

Identifier: GO:0030335
Synonyms: up regulation of cell migration; up-regulation of cell migration; upregulation of cell migration
Parent terms: is a regulation of cell migration; is a positive regulation of cell motility
Regulates: positively regulates cell migration
